# protein localization to secretory granule

Organism: Mus musculus
Source: Gene Ontology annotations
Aspect: biological process
Evidence codes: IBA biological aspect of ancestor; IDA direct assay; IMP mutant phenotype

A process in which a protein is transported to, or maintained in, a location within a secretory granule.

Genes annotated directly (3):
- Chga (chromogranin A): acts upstream of or within, IDA (has input Pomc) PMID:16219686
- Cpe (carboxypeptidase E): acts upstream of or within, IMP (has input Pomc) PMID:16219686
- Scg3 (secretogranin III): acts upstream of or within, IDA (has input Pomc) PMID:16219686 | involved in, IBA

Further genes annotated to more specific terms (1):
Srgn

Identifier: GO:0033366
Synonyms: protein localisation in secretory granule; protein localization in secretory granule
Parent terms: is a protein localization to organelle
Child terms with annotated genes: protein localization to mast cell secretory granule (1); protein localization to T cell secretory granule (1)
